high density lipoprotein particle mediated signaling
Rattus norvegicus, Gene Ontology annotations

The series of molecular signals mediated by the detection of high density lipoprotein particle.

Identifier: GO:0055097
Synonyms: high density lipoprotein mediated signalling; high density lipoprotein particle mediated signal transduction; high density lipoprotein particle-mediated signaling
Parent terms: is a lipoprotein particle mediated signaling; part of cellular response to high density lipoprotein particle stimulus
Aspect: biological process
Evidence codes: ISO sequence orthology

Genes annotated directly (1):
- Scarb1 (scavenger receptor class B, member 1): involved in, ISO
